# persistence of hyaloid vascular system

Organism: Mus musculus (genes given as human orthologs)
Source: Harmonizome dataset MPO Gene-Phenotype Associations
Set type: phenotype
Association: gene-phenotype associations from phenotyping studies of knockout mice
Measurement: association by various assays depending on phenotype

failure of the degeneration of the transient vascular system of the eye during development, that normally nourishes the retina, immature lens and primary vitreous of the developing eye (Mammalian Phenotype Ontology, MP_0001289)

Genes (26):
TSPAN12 WNT7B MYO7A MYO10 SPI1 NR2E1 VEGFA GNPAT CHD7 AGAP1 RARB APAF1 FZD4 TGFB2 CLSTN1 LEF1 LRP5 COL18A1 SIRT1 RPL24 LAMA1 FGF10 BMP4 PRKCZ CDKN2A
ANGPT2

Link: http://www.informatics.jax.org/searches/Phat.cgi?id=MP:0001289
